nucleosome organization
Gallus gallus, Gene Ontology annotations

A process that is carried out at the cellular level which results in the assembly, arrangement of constituent parts, or disassembly of one or more nucleosomes.

Identifier: GO:0034728
Synonyms: nucleosome organisation
Parent terms: is a chromatin remodeling; is a protein-DNA complex organization
Child terms with annotated genes: nucleosome assembly (32); nucleosome disassembly (3)
Aspect: biological process
Evidence codes: IBA biological aspect of ancestor; IEA electronic annotation

Genes annotated directly (2):
- MCM3AP (minichromosome maintenance complex component 3 associated protein): involved in, IEA
- SETD2 (SET domain containing 2): involved in, IEA

Genes annotated directly: involved in, IBA (4):
- CHD1 (chromodomain helicase DNA binding protein 1Z)
- CHD2 (chromodomain helicase DNA binding protein 2)
- CHD1W (chromodomain helicase DNA binding protein 1W)
- SUPT6H (SPT6 homolog, histone chaperone)

Further genes annotated to more specific terms (35):
NAP1L1, H1-0, SPTY2D1, H1-10, CHAF1B, A0A8V0YDA5, H4C38, MACROH2A2, H1-1R, DNAJC9, SHPRH, SOX9, H1-010, H3-3A, H1-01, SET, A0A8V0ZGC6, CHAF1A, A0A8V0YNX2, RSF1, P09987, SSRP1, SART3, A0A8V0YP06, ATAD2B,
H4C37, NAA60, ATAD2, HP1BP3, SMARCA5, H2AFYMACROH2A1, NAP1L4, H1-1L, H1-03, KAT6B
